Organism: Aspergillus nidulans FGSC A4
Source: Gene Ontology annotations
Aspect: biological process
Evidence codes: IDA direct assay; IEA electronic annotation

Genes annotated directly (2):
- ANID_20006 (LAGLIDADG endonuclease): acts upstream of or within, IDA PMID:10512698; IDA PMID:11350164; IDA PMID:11991637; IDA PMID:12654010; 4 more
- ANIA_06526 (leucine--tRNA ligase NAM2): involved in, IEA

GO term: Group I intron splicing
The splicing of Group I introns. This occurs by a ribozymic mechanism where the intron sequence forms a distinct 3D structure, characteristic of Group I introns and involved in determining the locations of the splice sites (there do not appear to be consensus splice site sequences) as well as having a role in catalyzing the splicing reactions, though protein factors are also required in vivo. Splicing occurs by a series of two transesterification reactions, generally with exogenous guanosine as the initiating nucleophile. The intron is excised as a linear piece (though it may subsequently circularize).
Identifier: GO:0000372
Parent terms: is a RNA splicing, via transesterification reactions with guanosine as nucleophile
